Phenotype: Abnormality of urine catecholamine level
Species: Homo sapiens
Database: Human Phenotype Ontology gene annotations
Description: An abnormal amount of urinary catecholamine concentration.
Identifier: HP:0011281
Parent terms: is a Abnormal urine metabolite level
Child terms with annotated genes: Elevated urinary catecholamine level (26); Decreased urinary catecholamine concentration (1)

Genes with this phenotype in their diseases (1):
- KIF1B (kinesin family member 1B): neuroblastoma, susceptibility to, 1 (OMIM:256700)

Further genes annotated to more specific terms (26):
SDHD, DBH, LMO1, VHL, HACE1, MAX, NF1, SDHAF2, FH, ALK, SDHB, MDH2, SLC6A2, EPAS1, SDHA, RET, LIN28B, DLST, CCND1, TMEM127, DNMT3A, SDHC, PHOX2B, MYCN, SLC18A2,
SLC25A11
